microRNA set: regulation of intracellular pH
Species: Homo sapiens
Database: miEAA, miRPathDB GO Biological process mature

microRNAs (10):
- hsa-miR-301a-3p
- hsa-miR-130b-3p
- hsa-miR-3666
- hsa-miR-301b-3p
- hsa-miR-184
- hsa-miR-4295
- hsa-miR-494-3p
- hsa-miR-429
- hsa-miR-130a-3p
- hsa-miR-454-3p
